# positive regulation of synaptic vesicle exocytosis (GO:2000302)

Organism: Homo sapiens
Source: miEAA, GO Annotations indirect mature

microRNAs (9):
- hsa-miR-4446-3p
- hsa-miR-335-5p
- hsa-miR-5088-5p
- hsa-miR-670-3p
- hsa-miR-4705
- hsa-miR-31-3p
- hsa-miR-1251-3p
- hsa-miR-1238-3p
- hsa-miR-3158-3p
